KRTCAP2 (Homo sapiens): relations recorded in MSigDB transcription factor motif sets

KRTCAP2 has its expression controlled by ELK1; ETS1; GTF2A1; GTF2A2; JUN; LEF1; MAX; MAZ; MYC; MYCN; MYOD1; NF1; NHLH1; PAX4; REPIN1; RREB1; SP1; SRF; STAT5A; STAT5B; TCF3; TFAP4; UBP1; XBP1.